GO term: sodium-independent organic anion transport
Species: Bos taurus
Database: Gene Ontology annotations
Description: The directed, sodium-independent, movement of organic anions into, out of or within a cell, or between cells, by means of some agent such as a transporter or pore.
Identifier: GO:0043252
Parent terms: is a transmembrane transport
Aspect: biological process
Evidence codes: IBA biological aspect of ancestor; ISS sequence or structural similarity

Genes annotated directly (1):
- SLC22A9 (solute carrier family 22 (organic anion transporter), member 9): involved in, ISS

Genes annotated directly: involved in, IBA (7):
- SLCO2A1 (solute carrier organic anion transporter family member 2A1)
- SLC75A1 (solute carrier family 75 member 1)
- SLCO6A1 (solute carrier organic anion transporter family member 6A1)
- SLCO2B1 (solute carrier organic anion transporter family member 2B1)
- SLCO4A1 (solute carrier organic anion transporter family member 4A1)
- SLCO1C1 (solute carrier organic anion transporter family member 1C1)
- SLCO3A1 (solute carrier organic anion transporter family member 3A1)
